# Leukemia, Myelogenous, Chronic, BCR-ABL Positive

Organism: Homo sapiens
Source: Harmonizome dataset HuGE Navigator Gene-Phenotype Associations
Set type: phenotype
Association: gene-phenotype associations by automated GWAS curation
Measurement: genetic association by text-mining

Genes (143):
ABCB1 ABCG2 ABL1 AKAP12 AKR1C3 AKT1 APAF1 ARHGAP26 ASXL1 BAX BCL2 BCL2L11 BCL2L2 BCL6 BCR BIRC5 CASP1 CASP10 CASP3 CASP7 CASP8 CASP9 CBL CBLB CD38
CEBPA CSF2 CSF3 CXCL12 CYP1A1 CYP2B6 CYP2C19 CYP2C9 CYP2D6 CYP3A4 CYP3A5 DNMT3A EPO ERCC2 ESR1 ETV6 FAS FASLG FCGR3A FLT3 GATA2 GNB3 GSTM1 GSTP1 GSTT1
GZMB HLA-A HLA-B HLA-C HLA-DPB1 HLA-DRB1 HLA-DRB3 HLA-DRB4 HLA-DRB5 IDH1 IDH2 IFNA1 IFNAR1 IFNAR2 IFNG IFNGR1 IFNGR2 IL10 IL1A IL1B IL1R1 IL1RN IL4 IL6 IRF8
JAK1 JAK2 JAK3 KDR KIR2DL1 KIR2DL2 KIR2DL3 KIR2DL4 KIR2DL5A KIR2DL5B KIR2DP1 KIR2DS1 KIR2DS2 KIR2DS3 KIR2DS4 KIR2DS5 KIR3DL1 KIR3DL2 KIR3DL3 KIR3DP1 KIR3DS1 KIT KRAS MAFF MAFG
MAFK MDM2 MEFV MPL MTHFR NAT2 NPM1 ORM1 ORM2 PDCD1 PML PTK2 RMND1 RUNX1 SF3B1 SLC22A1 SLC22A2 SLC22A4 SLCO1A2 SLCO1B1 SLCO1B3 STAT1 STAT3 STAT5A STAT5B
TET2 TGFB1 TLX1 TNF TNFRSF1B TP53 TYK2 UGT1A1 ULK3 VDR VEGFA WSB1 WT1 XIAP XRCC1 XRCC3 XRCC5 ZBTB2
